# oviduct epithelium development

Organism: Rattus norvegicus
Source: Gene Ontology annotations
Aspect: biological process
Evidence codes: IEA electronic annotation; ISO sequence orthology; ISS sequence or structural similarity

The progression of the oviduct epithelium over time from its initial formation to the mature structure. An oviduct is a tube through which an ova passes from the ovary to the uterus, or from the ovary to the outside of the organism. The oviduct epithelium is the specialized epithelium that lines the oviduct.

Genes annotated directly (3):
- Lhx1 (LIM homeobox 1): involved in, ISS; IEA; ISO
- Csmd1 (CUB and Sushi multiple domains 1): acts upstream of or within, ISO
- C3 (complement C3): acts upstream of or within, ISO

Further genes annotated to more specific terms (2):
- Cdh1 (cadherin 1)
- Errfi1 (ERBB receptor feedback inhibitor 1)

Identifier: GO:0035846
Parent terms: is a developmental process involved in reproduction; is a epithelium development; part of oviduct development
Child terms with annotated genes: uterine epithelium development (3)
